Organism: Homo sapiens
Source: miEAA, GO Annotations indirect mature

microRNAs (206):
hsa-miR-101-5p hsa-miR-122-5p hsa-miR-1224-5p hsa-miR-1226-3p hsa-miR-1227-3p hsa-miR-124-3p hsa-miR-1247-3p hsa-miR-1252-5p hsa-miR-1255a hsa-miR-1255b-5p hsa-miR-1275 hsa-miR-1277-5p hsa-miR-128-1-5p hsa-miR-128-2-5p hsa-miR-1304-5p hsa-miR-130b-5p hsa-miR-143-3p hsa-miR-143-5p hsa-miR-146a-5p hsa-miR-146b-5p hsa-miR-1470 hsa-miR-150-5p hsa-miR-155-5p hsa-miR-16-5p hsa-miR-183-3p
hsa-miR-185-5p hsa-miR-190a-3p hsa-miR-197-5p hsa-miR-1976 hsa-miR-2115-3p hsa-miR-214-5p hsa-miR-218-5p hsa-miR-223-3p hsa-miR-2276-5p hsa-miR-25-5p hsa-miR-2681-3p hsa-miR-2682-3p hsa-miR-26a-5p hsa-miR-26b-5p hsa-miR-3074-3p hsa-miR-3132 hsa-miR-3135b hsa-miR-3183 hsa-miR-32-3p hsa-miR-3202 hsa-miR-328-5p hsa-miR-329-3p hsa-miR-335-5p hsa-miR-33a-5p hsa-miR-33b-5p
hsa-miR-342-5p hsa-miR-34a-5p hsa-miR-3529-5p hsa-miR-361-5p hsa-miR-362-3p hsa-miR-3652 hsa-miR-377-5p hsa-miR-379-5p hsa-miR-383-3p hsa-miR-3915 hsa-miR-3919 hsa-miR-3941 hsa-miR-3960 hsa-miR-423-3p hsa-miR-4260 hsa-miR-4278 hsa-miR-4279 hsa-miR-4306 hsa-miR-4320 hsa-miR-4328 hsa-miR-4422 hsa-miR-4430 hsa-miR-4446-5p hsa-miR-4452 hsa-miR-4455
hsa-miR-4466 hsa-miR-4469 hsa-miR-4493 hsa-miR-4494 hsa-miR-4503 hsa-miR-450a-2-3p hsa-miR-4533 hsa-miR-455-3p hsa-miR-4644 hsa-miR-4662a-5p hsa-miR-4664-5p hsa-miR-4665-5p hsa-miR-4667-3p hsa-miR-4683 hsa-miR-4689 hsa-miR-4697-3p hsa-miR-4715-3p hsa-miR-4716-3p hsa-miR-4722-3p hsa-miR-4722-5p hsa-miR-4723-3p hsa-miR-4735-5p hsa-miR-4753-3p hsa-miR-4755-5p hsa-miR-4768-5p
hsa-miR-4770 hsa-miR-4772-3p hsa-miR-4773 hsa-miR-4775 hsa-miR-4781-5p hsa-miR-4787-5p hsa-miR-4789-3p hsa-miR-4789-5p hsa-miR-4795-5p hsa-miR-4803 hsa-miR-491-3p hsa-miR-499b-5p hsa-miR-5004-3p hsa-miR-5006-3p hsa-miR-500b-3p hsa-miR-5011-5p hsa-miR-504-3p hsa-miR-5089-3p hsa-miR-5089-5p hsa-miR-5192 hsa-miR-5572 hsa-miR-562 hsa-miR-5693 hsa-miR-5697 hsa-miR-5698
hsa-miR-574-5p hsa-miR-589-5p hsa-miR-590-3p hsa-miR-592 hsa-miR-593-5p hsa-miR-597-5p hsa-miR-603 hsa-miR-6079 hsa-miR-6086 hsa-miR-6088 hsa-miR-615-3p hsa-miR-615-5p hsa-miR-619-5p hsa-miR-642a-5p hsa-miR-6499-3p hsa-miR-6502-3p hsa-miR-6506-5p hsa-miR-6512-3p hsa-miR-6514-3p hsa-miR-6516-5p hsa-miR-658 hsa-miR-6716-5p hsa-miR-6717-5p hsa-miR-6720-5p hsa-miR-6721-5p
hsa-miR-6727-3p hsa-miR-6732-5p hsa-miR-6736-3p hsa-miR-6740-5p hsa-miR-6741-5p hsa-miR-6744-5p hsa-miR-6747-3p hsa-miR-675-5p hsa-miR-6751-5p hsa-miR-6752-5p hsa-miR-6765-3p hsa-miR-6769b-3p hsa-miR-6770-5p hsa-miR-6776-5p hsa-miR-6778-3p hsa-miR-6781-3p hsa-miR-6781-5p hsa-miR-6794-5p hsa-miR-6795-5p hsa-miR-6803-5p hsa-miR-6805-5p hsa-miR-6809-3p hsa-miR-6811-3p hsa-miR-6814-5p hsa-miR-6817-3p
hsa-miR-6819-3p hsa-miR-6833-3p hsa-miR-6835-3p hsa-miR-6835-5p hsa-miR-6842-5p hsa-miR-6847-3p hsa-miR-6849-3p hsa-miR-6852-5p hsa-miR-6858-5p hsa-miR-6867-5p hsa-miR-6873-3p hsa-miR-6877-3p hsa-miR-6885-5p hsa-miR-6887-5p hsa-miR-6892-3p hsa-miR-7109-5p hsa-miR-7110-3p hsa-miR-7110-5p hsa-miR-7153-5p hsa-miR-7155-5p hsa-miR-744-5p hsa-miR-767-5p hsa-miR-7704 hsa-miR-7846-3p hsa-miR-7851-3p
hsa-miR-7856-5p hsa-miR-7977 hsa-miR-8072 hsa-miR-8485 hsa-miR-891a-3p hsa-miR-9-5p

microRNA set: NAD biosynthetic process (GO:0009435)
